Organism: Homo sapiens
Source: Enrichr library Rare Diseases AutoRIF ARCHS4 Predictions
Set type: genes associated with a disease
Resource: https://amp.pharm.mssm.edu/geneshot/

Genes (200):
TRMU PPM1G VCP MTA2 MRPL37 POLD1 ESPL1 COMTD1 REXO4 CHAF1A PPP1R14B NOP2 MAF1 NUP188 WDR62 MYBL2 NSUN2 SF3B3 SMPD4 HNRNPAB TRAPPC10 CCDC86 NOP14 TONSL CLPTM1L
PKMYT1 VARS1 CAD NELFB TRIM28 PHB1 TSSK5P MYO19 POLR3H EIF4G1 CLN6 NPLOC4 RRS1 UAP1L1 PUS1 OGDH ENTR1 THOP1 SLC27A4 WDR5 PWP2 BCAP31 FHOD1 DLST GATAD2A
NDUFV1 MRPL28 CYC1 ZNF598 ZMYND19 MCM2 RAB35 AKT1S1 KLF16 CDC37 RNH1 MOGS TOMM40 RCC1 DPP7 SART1 CLCN7 POLRMT PES1 PHRF1 SLC25A10 DDX23 SDHA BLTP2 CCDC137
OGFR MRPL4 UBE2S TEDC1 AFG3L2 HM13 DDB1 CDT1 PSMD3 NME2 NOC2L RPTOR ELAC2 C19orf47 WDR4 NOP9 PPP6R1 RRP7A NDOR1 MAN2B1 NACC1 E2F1 PGAM5 DDX11 SMG5
HNRNPL CLUH MCRIP2 SRM ATAD3B NCAPD3 MRPL12 TUFM TRAP1 CCDC71 PABPC4 INCENP XAB2 MRPS34 PIEZO1 ADRM1 MCM3AP SLC1A5 LONP1 SETD1A DHX37 SUPT6H SPR ABCD1 AHRR
ANAPC2 RTEL1 PRPF19 HPS6 FASTKD4 DDX54 HMGXB3 IRAK1 WDR81 NOL6 PPAN PTGES2 EIF3G ICMT FLII NUP210 RRP1 NPM3 LMNB2 PA2G4 EPOP SMARCD2 ESRRA PPIF CARM1
POLR1A DNM2 PRELID1 UBE3C UBE2M ETF1 DCAF15 ALYREF ATAD3A IPO4 LMNB1 AP1B1 TRMT61A NCLN FBXL6 SENP3 PTBP1 GAK HEATR3 AP5Z1 MCM4 NAGLU RPUSD1 DUS1L AURKAIP1
DHX38 SRRT USP19 ERP29 GPS1 FKBP4 MGAT1 MAPKAPK2 RANGAP1 EIF3B STUB1 C1QBP LRRC59 TAF6L ISOC2 GCN1 SLC4A2 AMDHD2 GRN U2AF2 MYBBP1A GRWD1 DAZAP1 ANKRD52 ZDHHC5

Gene list: Myopathy mitochondrial cataract
